# male gamete generation

Organism: Bos taurus
Source: Gene Ontology annotations
Aspect: biological process
Evidence codes: IEA electronic annotation; ISS sequence or structural similarity

Generation of the male gamete; specialised haploid cells produced by meiosis and along with a female gamete takes part in sexual reproduction.

Genes annotated directly (2):
- MCM8 (minichromosome maintenance 8 homologous recombination repair factor): involved in, IEA; ISS
- HROB (homologous recombination factor with OB-fold): involved in, IEA

Further genes annotated to more specific terms (246):
IFT27, FXR1, ZPBP2, PIWIL3, M1AP, CCDC62, IZUMO3, RIMBP3B, PLD6, TSKS, SPATA46, AGFG1, H2BC1, TSSK1, RBM46, ZC3H14, IQCF1, ROPN1L, CATSPERE, YIF1B, KCTD19, BRCA2, A0A3Q1NN91, CFAP53, CFAP58,
SEPTIN14, PIWIL2, LOC101906280, CCDC34, CIBAR1, SPEF2, F1MJB9, SEH1L, ARRDC5, SPEM1, PROK2, ZCWPW1, DNAH3, CUL4A, RSPH6A, CDYL, SPATA6L, CCDC146, DAZAP1, PAFAH1B2, STK33, RFX2, C10H14orf39, FKBP6, PRM1,
MEIG1, CCDC42, VPS13B, BAG6, PLN, ZMYND12, PAFAH1B3, BCL6, CCDC63, SLC19A2, MORC1, NR0B1, SPATA25, NICOL1, REC114, CFAP91, HSF2BP, TESMIN, CETN2, TTLL1, CATSPER4, MOV10L1, SPICE1, ZSCAN21, ROPN1,
DHX36, CYLC2, GJA1, TDRD5, AKAP4, SYCE3, LOC100299268, MEI4, ALKBH5, ADGRG2, ARMC12, PNLDC1, AGFG2, CABYR, TCFL5, ELSPBP1, CATSPERD, CCDC181, DEFB1, BSP1, DPY19L2, CFAP43, HOATZ, CABS1, BRDT,
CFAP97D1, SLC26A3, YY1, NLRP14, CFTR, RPL10, FOXA3, SHCBP1L, ARMC2, DNAH1, CFAP206, DNAH7, A0ACM8Q8X2, PRM2, TDRP, PRKACA, TSSK2, GARIN1B, DDX4, LRGUK, LRRC46, CCIN, DNAJA1, MAEL, LGR4,
TXNDC8, ABHD2, SPATA6, FOXJ2, TEX14, TTC12, DMC1, TNP2, IFTAP, VPS54, ACRBP, DDX25, CIB1, TDRKH, FNDC8, TDRD7, SPPL2C, SPACDR, GARIN1A, PRSS21, ACTL9, TRIP13, DNAH12, UTS2R, CATSPERB,
MEIOC, IHO1, CLOCK, SPACA1, RPL10L, ZNF541, HSPA2, GK2, GPX4, SPINK2B, C22H3orf62, GALNTL5, SPAG17, KIT, RSPH1, TSSK6, CFAP20, HERPUD2, DRC7, CHD5, CCER1, TNP1, BTBD18, DNMT3L, TEX11,
PUM1, SOHLH2, ZNF296, CYLC1, METTL14, ADGB, CCDC28A, BSP3, TPGS1, JAG2, DRC9, CDK16, CATSPER3, TOPAZ1, CNBD2, KAT5, KATNAL1, TDRD6, MEA1, TSSK3, TTC21A, IFT81, XRN2, HSF5, RNF8,
FNDC3A, RSBN1, SLC25A31, PSME4, PFN4, YTHDF2, VDAC3, NME5, SPATA20, TDRD9, CFAP157, CATSPER1, CATSPERZ, ZMYND15, HORMAD1, TEX15, BSP5, SOD1, CEP131, ACTL7A, TTLL8, SHISA6, SEPTIN12, TSSK4, PCSK4,
PMFBP1, LOC100299732, CATSPER2, FIGNL1, CFAP61, ZDHHC5, NECTIN2, ZNF628, PDCL2, IFT20, TUBG1, ASZ1, ADAD2, PIWIL1, EFCAB9, SPATA16, TDRD1, TMPRSS12, KLC3, SYCP3, ASB14

Identifier: GO:0048232
Parent terms: is a gamete generation
Child terms with annotated genes: male meiotic nuclear division (27); spermatogenesis (237)
